microRNA set: SLC7A8
Species: Homo sapiens
Database: miEAA, miRTarBase mature

microRNAs (4):
hsa-miR-185-5p, hsa-miR-4306, hsa-miR-4428, hsa-miR-4644
